Organism: Dictyostelium discoideum
Source: Gene Ontology annotations
Aspect: biological process
Evidence codes: IMP mutant phenotype

Genes annotated directly (5):
- DDB_G0267942 (GRAM domain-containing protein): acts upstream of or within, IMP PMID:31319820
- DDB_G0292188 (hypothetical protein): acts upstream of or within, IMP PMID:31319820
- DDB_G0280921 (Phox domain-containing protein): acts upstream of or within, IMP PMID:31319820
- DDB_G0269670 (hypothetical protein): acts upstream of or within, IMP PMID:31319820
- DDB_G0281781 (hypothetical protein): acts upstream of or within, IMP PMID:31319820

GO term: cellular response to rapamycin
Any process that results in a change in state or activity of a cell (in terms of movement, secretion, enzyme production, gene expression, etc.) as a result of a rapamycin stimulus.
Identifier: GO:0072752
Parent terms: is a cellular response to ether; is a cellular response to alcohol; is a response to rapamycin; is a cellular response to ketone; is a cellular response to nitrogen compound
